Relations of Homo sapiens SFT2D2 in curated interaction databases, through Pathway Commons

SFT2D2 interacts with AQP6 (IntAct/BioGRID) [PMID 32296183]; ATP5PF (IntAct/BioGRID) [PMID 32296183]; BNIP2 (IntAct/BioGRID) [PMID 32296183]; CREB3 (IntAct/BioGRID) [PMID 21516116, 31515488]; ELOVL4 (IntAct/BioGRID) [PMID 32296183]; GOLT1B (IntAct/BioGRID) [PMID 26496610]; GPR152 (IntAct/BioGRID) [PMID 32296183]; HIBADH (IntAct/BioGRID) [PMID 32296183]; HSD17B11 (IntAct/BioGRID) [PMID 32296183]; HSD17B13 (IntAct/BioGRID) [PMID 32296183]; IFNGR2 (IntAct/BioGRID) [PMID 32296183]; INPP5K (IntAct/BioGRID) [PMID 32296183]; KRAS (BioGRID) [PMID 30639242]; LAMP2 (BioGRID) [PMID 34079125]; LMNA (BioGRID) [PMID 24623722]; MEP1B (IntAct) [PMID 27180358]; MOB2 (IntAct/BioGRID) [PMID 32296183]; NDRG4 (IntAct/BioGRID) [PMID 32296183]; PBX3 (IntAct/BioGRID) [PMID 32296183]; PLIN2 (IntAct/BioGRID) [PMID 32296183]; PLIN3 (IntAct/BioGRID) [PMID 32296183]; RAB2A (BioGRID) [PMID 34079125]; RAB5C (BioGRID) [PMID 34079125]; REEP2 (IntAct/BioGRID) [PMID 32296183]; REEP4 (IntAct/BioGRID) [PMID 32296183].
SFT2D2 interacts with RPN2 (BioGRID) [PMID 36168628]; SLC10A1 (IntAct/BioGRID) [PMID 32296183]; SLC10A6 (IntAct/BioGRID) [PMID 32296183]; SLC30A8 (IntAct/BioGRID) [PMID 32296183]; STOM (IntAct/BioGRID) [PMID 32296183]; STX7 (BioGRID) [PMID 34079125]; TAS2R5 (IntAct/BioGRID) [PMID 32296183]; TCP11X2 (BioGRID) [PMID 32296183]; TIMM44 (IntAct/BioGRID) [PMID 32296183]; TMEM143 (IntAct/BioGRID) [PMID 32296183]; TMEM14B (IntAct/BioGRID) [PMID 32296183]; TMEM51 (IntAct/BioGRID) [PMID 32296183]; TRIM25 (BioGRID) [PMID 29117863]; VIRMA (BioGRID) [PMID 29507755].